# GOBP_NEGATIVE_REGULATION_OF_FERROPTOSIS

Organism: Mus musculus
Source: MSigDB 2026.2.Mm, GO biological process

negative regulation of ferroptosis

Members (24):
- Acly (ATP citrate lyase)
- Adgrg1 (adhesion G protein-coupled receptor G1)
- Aifm2 (apoptosis-inducing factor, mitochondrion-associated 2)
- Aldh7a1 (aldehyde dehydrogenase family 7, member A1)
- Camk2a (calcium/calmodulin-dependent protein kinase II alpha)
- Egln3 (egl-9 family hypoxia-inducible factor 3)
- Foxa2 (forkhead box A2)
- Fth1 (ferritin heavy polypeptide 1)
- Gpx4 (glutathione peroxidase 4)
- Gstp1 (glutathione S-transferase, pi 1)
- Gstp2 (glutathione S-transferase, pi 2)
- Gstp3 (glutathione S-transferase pi 3)
- Hdac3 (histone deacetylase 3)
- Hmox1 (heme oxygenase 1)
- Kat2b (K(lysine) acetyltransferase 2B)
- Nfe2l2 (nuclear factor, erythroid derived 2, like 2)
- Nqo1 (NAD(P)H dehydrogenase, quinone 1)
- Prkaa1 (protein kinase, AMP-activated, alpha 1 catalytic subunit)
- Psat1 (phosphoserine aminotransferase 1)
- Sc5d (sterol-C5-desaturase)
- Slc25a1 (solute carrier family 25 (mitochondrial carrier, citrate transporter), member 1)
- Slc7a11 (solute carrier family 7 (cationic amino acid transporter, y+ system), member 11)
- Sqstm1 (sequestosome 1)
- Usp18 (ubiquitin specific peptidase 18)

Exact source: GO:0110076
